negative regulation of inflammatory response
Macaca mulatta, Gene Ontology annotations

Any process that stops, prevents, or reduces the frequency, rate or extent of the inflammatory response.

Identifier: GO:0050728
Synonyms: anti-inflammatory response; down regulation of inflammatory response; down-regulation of inflammatory response; downregulation of inflammatory response
Parent terms: is a negative regulation of defense response; is a negative regulation of response to external stimulus; is a regulation of inflammatory response
Regulates: negatively regulates inflammatory response
Child terms with annotated genes: negative regulation of acute inflammatory response (1); negative regulation of chronic inflammatory response (1); negative regulation of inflammatory response to antigenic stimulus (13); negative regulation of respiratory burst involved in inflammatory response (2); negative regulation of inflammatory response to wounding (8); negative regulation of neuroinflammatory response (10)
Aspect: biological process
Evidence codes: IBA biological aspect of ancestor; IEA electronic annotation; ISS sequence or structural similarity

Genes annotated directly (4):
- IL4 (interleukin 4): involved in, IEA; IBA
- PTGER4 (prostaglandin E receptor 4): involved in, IBA; IEA; ISS
- IL10 (interleukin 10): involved in, IBA; IEA; ISS
- NLRC3 (NLR family CARD domain containing 3): involved in, IEA; IBA

Genes annotated directly: involved in, IEA (53):
AHR, ALOX5, APOA1, APOE, ARNT, C1QTNF3, CCN3, CDH5, CLEC12A, ELF4, ENPP3, FAM76B, FEM1A, FFAR4, FPR2, FXR1, GATA3, GBA1, GHSR, GPS2, GRN, IL10RA, IL13, IL22RA1, ISL1,
LPCAT3, LRFN5, MACIR, MEFV, MFHAS1, MMP26, MVK, NFATC1, NFKB1, NLRP12, NR1D1, NR1D2, NR4A3, PPARA, PPP1R13L, PRKCD, PRMT2, PTPN6, PYDC2, RB1, SHARPIN, SMAD3, SOCS5, SOD1, TNFRSF1A,
TRIM45, TRIM65, UBAC2

Genes annotated directly: involved in, IBA; IEA (9):
CD69, CXCL17, NR1H3, NR1H4, OTULIN, PRMT2IP, RORA, TNFAIP3, TNFAIP6

Genes annotated directly: involved in, IBA (10):
CD200R1, IL22, NR1H2, CD200R1L, ACOD1, AOAH, FNDC4, GPR31, TIPE2, UACA

Genes annotated directly: involved in, IEA; ISS (5):
- PTGIS (prostaglandin I2 synthase)
- PROC (protein C, inactivator of coagulation factors Va and VIIIa)
- ADIPOQ (adiponectin, C1Q and collagen domain containing)
- GPER1 (G protein-coupled estrogen receptor 1)
- TYRO3 (TYRO3 protein tyrosine kinase)

Further genes annotated to more specific terms (28):
CD200 CST7 DSG2 EXTL3 FGR FYN IGF1 IL17A IL33 INS LDLR LOC716890 MDK MKRN2 NLRP6 PRKAR1A PRKAR1B PRKAR2A PRKAR2B PSMA1 PSMB4 SRC STAT3 SYT11 TAFA3
TNFRSF1B TREM2 YES1
